Organism: Dictyostelium discoideum
Source: Gene Ontology annotations
Aspect: molecular function
Evidence codes: IBA biological aspect of ancestor; IPI physical interaction

Genes annotated directly (3):
- DDB_G0269450 (hypothetical protein): enables, IBA
- scrA (hypothetical protein): enables, IBA
- pkaC (PKA family protein kinase): enables, IPI with pkaR PMID:26485773

GO term: protein kinase A regulatory subunit binding
Binding to one or both of the regulatory subunits of protein kinase A.
Identifier: GO:0034237
Synonyms: PKA regulatory subunit binding
Parent terms: is a protein kinase A binding
